mmu-miR-675-5p
Mus musculus, DIANA-TarBase v9

Targets supported by Luciferase Reporter Assay (1):
- Cdc6 (cell division cycle 6)
